Proximal placement of hallux
Homo sapiens, Human Phenotype Ontology gene annotations

Proximal mislocalization of the big toe from its normal position.

Identifier: HP:0011926
Synonyms: Proximal placement of big toe; Proximally placed halluces
Parent terms: is a Deviation of the hallux

Genes with this phenotype in their diseases (1):
- MED16 (mediator complex subunit 16): Guillouet-Gordon syndrome (OMIM:621220, 1/1)
